Zfp316
Mus musculus, miEAA, NPInter mature

microRNAs (6):
mmu-miR-193a-3p mmu-miR-193b-3p mmu-miR-216a-5p mmu-miR-344-3p mmu-miR-384-3p mmu-miR-6240
